# optic nerve structural organization

Organism: Homo sapiens
Source: Harmonizome dataset GO Biological Process Annotations 2023
Set type: biological process
Association: gene-biological process associations from curated gene annotations
Measurement: association by literature curation

The process that contributes to the act of creating the structural organization of the optic nerve. This process pertains to the physical shaping of a rudimentary structure. The sensory optic nerve originates from the bipolar cells of the retina and conducts visual information to the brainstem. The optic nerve exits the back of the eye in the orbit, enters the optic canal, and enters the central nervous system at the optic chiasm (crossing) where the nerve fibers become the optic tract just prior to entering the hindbrain. (Gene Ontology, GO_0021633)

Genes (1):
- PAX2 (paired box 2)

Link: http://amigo.geneontology.org/amigo/term/GO_0021633
